# N-hydroxy-2,2-diphenylpropanamide

Organism: Homo sapiens
Source: Probes & Drugs

Targets (11):
- HDAC1 (histone deacetylase 1): cellular pActivity 4.8
- HDAC10 (histone deacetylase 10): cellular pActivity 4.8
- HDAC11 (histone deacetylase 11): cellular pActivity 4.8
- HDAC2 (histone deacetylase 2): cellular pActivity 4.8
- HDAC3 (histone deacetylase 3): cellular pActivity 4.8
- HDAC4 (histone deacetylase 4): biochemical pActivity 5.35
- HDAC5 (histone deacetylase 5): biochemical pActivity 5.92
- HDAC6 (histone deacetylase 6): cellular pActivity 4.8
- HDAC7 (histone deacetylase 7): biochemical pActivity 5.32
- HDAC8 (histone deacetylase 8): cellular pActivity 4.8
- HDAC9 (histone deacetylase 9): cellular pActivity 4.8
